GO term: translational elongation
Species: Candida tropicalis MYA-3404
Database: Gene Ontology annotations
Description: The successive addition of amino acid residues to a nascent polypeptide chain during protein biosynthesis.
Identifier: GO:0006414
Synonyms: translation elongation
Parent terms: is a macromolecule biosynthetic process; part of translation
Child terms with annotated genes: translational frameshifting (2)
Aspect: biological process
Evidence codes: IEA electronic annotation

Genes annotated directly: acts upstream of or within, IEA (11):
CEF3, CTRG_02705, CTRG_03582, CTRG_04369, RPP0, RPP1A, RPP1B, RPP2B, TEF1, TEF2, TUF1

Further genes annotated to more specific terms (2):
- CTRG_06245 (eukaryotic translation initiation factor 5A)
- ANB1 (translation elongation factor eIF-5A)
